# abnormal metanephros morphology

Organism: Mus musculus
Source: Mouse Genome Informatics, Mammalian Phenotype annotations of single-gene genotypes

any structural anomaly of the primordium of the permanent kidney, which develops later than and caudal to the mesonephros, from the mesonephric duct and nephrogenic cord; the metanephros is an endocrine and metabolic organ that filters the blood and excretes the end products of body metabolism in the form of urine

Genes whose perturbation gives this phenotype (9):
- Pbx1 (pre B cell leukemia homeobox 1): Pbx1<tm1Mlc>/Pbx1<tm1Mlc> PMID:12591246
- Gdf11 (growth differentiation factor 11): Gdf11<tm1Sjl>/Gdf11<tm1Sjl> PMID:12729564
- Fras1 (Fraser extracellular matrix complex subunit 1): Fras1<bl>/Fras1<bl> PMID:12766769
- Rdh10 (retinol dehydrogenase 10 (all-trans)): Rdh10<trex>/Rdh10<trex> PMID:17473173
- Nf1 (neurofibromin 1): Nf1<tm1Fcr>/Nf1<tm1Fcr> PMID:7926784
- Fgfrl1 (fibroblast growth factor receptor-like 1): Fgfrl1<tm1True>/Fgfrl1<tm1True> PMID:19715689
- Ctnnbip1 (catenin beta interacting protein 1): Ctnnbip1<tm1Taki>/Ctnnbip1<tm1Taki> PMID:17803964
- Foxc1 (forkhead box C1): Foxc1<ch>/Foxc1<ch> PMID:5500588
- Plxnb1 (plexin B1): Plxnb1<tm1Rkun>/Plxnb1<tm1Rkun> PMID:18799546

Further genes annotated to more specific terms (12):
Bcl2, Dlg1, Dspp, Grem1, Lamc1, Lgr4, Lhx1, Osr1, Pax2, Six1, Wnt4, Wt1

Identifier: MP:0011364
Synonyms: abnormal hind kidney morphology; abnormal metanephra; abnormal metanephroi
Parent terms: is a abnormal kidney development
Child terms with annotated genes: small metanephros (5); absent metanephros (8)
